# pattern specification involved in kidney development

Organism: Homo sapiens
Source: Harmonizome dataset GO Biological Process Annotations 2015
Set type: biological process

Any developmental process that results in the creation of defined areas or spaces within the kidney to which cells respond and eventually are instructed to differentiate. (Gene Ontology, GO_0061004)

Genes (9):
- BMP4 (bone morphogenetic protein 4)
- IRX1 (iroquois homeobox 1)
- IRX3 (iroquois homeobox 3)
- PAX2 (paired box 2)
- PAX8 (paired box 8)
- IRX2 (iroquois homeobox 2)
- FOXD1 (forkhead box D1)
- OSR1 (odd-skipped related transcription factor 1)
- HES5 (hes family bHLH transcription factor 5)

Link: http://amigo.geneontology.org/amigo/term/GO:0061004
